# isopentenyl diphosphate biosynthetic process

Organism: Rattus norvegicus
Source: Gene Ontology annotations
Aspect: biological process
Evidence codes: IBA biological aspect of ancestor

The chemical reactions and pathways resulting in the formation of isopentenyl diphosphate, an isomer of dimethylallyl diphosphate and the key precursor of all isoprenoids.

Genes annotated directly: involved in, IBA (5):
- Idi1 (isopentenyl-diphosphate delta isomerase 1)
- Idi2l2 (isopentenyl-diphosphate delta isomerase 2 like 2)
- LOC102551575 (isopentenyl-diphosphate delta-isomerase 2-like)
- LOC120097764 (isopentenyl-diphosphate delta-isomerase 2-like)
- LOC134482866 (isopentenyl-diphosphate delta-isomerase 2-like)

Further genes annotated to more specific terms (6):
Acat2, Mvd, Hmgcs1, Mvk, Pmvk, Hmgcr

Identifier: GO:0009240
Synonyms: IPP biosynthesis; IPP biosynthetic process; isopentenyl diphosphate anabolism; isopentenyl diphosphate biosynthesis; isopentenyl diphosphate formation; isopentenyl diphosphate synthesis
Parent terms: is a phospholipid biosynthetic process; is a isopentenyl diphosphate metabolic process; part of isoprenoid biosynthetic process
Child terms with annotated genes: isopentenyl diphosphate biosynthetic process, mevalonate pathway (6)
